Set: ZBED1 human tf ARCHS4 coexpression
Species: Homo sapiens
Database: Enrichr library ARCHS4 TFs Coexp
Set type: genes whose expression correlates most with the named gene across public RNA-seq samples
Resource: http://amp.pharm.mssm.edu/archs4

Genes (299):
DNASE1L1, ACR, TOM1, AP5B1, CDRT15, CLUH, YTHDF3, TRAF7, OPLAH, ISY1-RAB43, KCNQ1, ATP13A1, NLRX1, STAC3, POLRMT, SUN2, FERMT3, NEURL4, ZDHHC7, KIF1C, MFN2, LGALS9, CDK3, TMEM259, PNPLA6,
USP19, CCAR2, MAF1, MEF2D, EGLN2, FLVCR2, LZTS2, ARAP1, SEPTIN9, POLG, IRF5, SLC15A3, MAFK, RAPGEF1, DNM2, SVIL2P, TRIOBP, SART1, KIAA2013, PACSIN2, RNF126, FOXN3, GAMT, TMEM250, GRAMD1A,
TMEM127, RXRA, SCAF1, SLC38A10, KEAP1, RPTOR, CHTF8, AC027682.1, TLN1, FHOD1, DVL1, FURIN, STK40, RP11-574E24.3, REP15, GRK2, RNPEPL1, XAB2, ARL6IP4, RALY, GTPBP6, SASH3, ZNF768, RFTN1, PROB1,
PLEKHO2, LAMP1, WDR81, UNC13D, CTDSP1, CAPZB, EDC4, FHL3, KDM5C, ARHGEF2, ZSWIM8, MKNK2, MAPKAPK2, USF2, CTD-2547E10.6, ZNF316, AKT1, MYH7, NFE2L1, DDX54, TBC1D2B, FZR1, GRIP2, MLEC, AK1,
POR, PCBP2, SPNS1, FYCO1, TRABD, CICP14, GLUD1P6, PPP1R9B, GMIP, PIM3, SH3BP1, ADD1, MED16, C6orf47, PCBP1, FASTK, AGPAT3, ZBTB7B, HDAC5, CYBA, ARMC5, NELFB, PWWP2B, PDPR, SH3TC1,
TPCN1, MAP3K11, PLEKHM2, LAP3, MYO9B, ARHGAP4, ATXN7L3, ZNF710, MOGS, SIPA1, SDF4, PTP4A3, ABCD1, LDHD, PPP6R1, ESRRA, TMEM102, PKN1, PGM1, SNRNP70, IDH2, MGAT1, PFKL, ACO2, ANAPC2,
DHX38, ACADVL, UNC93B1, ZNF865, CLCN7, SHKBP1, REXO1, RAB43, DOK3, ASB2, ILRUN, MYADML2, REPIN1, MAPKAPK3, TYK2, CTSZ, RP11-1223D19.2, RP11-382B18.5, STAT6, PRSS56, IRF2BP1, GYS1, PLPP7, DAPK3, GAK,
SLC8B1, SELENON, OR2C3, P4HB, GPR146, CCDC69, TNFRSF14, LINGO3, SLC16A3, TNIP1, ASB10, RAB1B, RAB5C, NFKB2, RAB35, FAM53B, GNAI2, LSP1, DCAF15, CSPG4P13, SZRD1, HCG9P5, EML3, RP11-885B4.2, GRB2,
CYC1, AC093724.2, MYO18A, ZBTB45P1, HLA-DRB1, SLC25A6, RP11-403P17.5, PBXIP1, NAA60, EHBP1L1, CH507-9B2.1, TBC1D14, DPP7, PML, PRKCD, FCGRT, GRN, NOP53, LRP10, OS9, PTCHD3P1, RP11-1221G12.2, CSK, KIAA0040, APH1A,
INPPL1, FBXW5, MYOM3, VASP, NUCB1, POLDIP2, RNF31, VAC14, SCAP, RP11-84A14.6, WDR24, TAOK2, PGAM2, SEC16B, GFER, PLEKHO1, KLF13, PPAN-P2RY11, IFNAR2, CEBPB, SVIL, ANXA11, GAA, LMOD1, PERM1,
RP11-123K3.4, MYO1G, STUB1, TWF2, WDR46, E2F4, TNFRSF1A, SBNO2, SLC17A9, SYNPO, FLII, KDM8, CHMP4B, EEPD1, BET1L, AP1B1, OGFR, NACC1, COQ8A, VPS51, TFEB, RP11-1223D19.1, SYNM, ERGIC1, RCC1L,
WDR1, OGDH, RHOT2, WDTC1, FPGS, MAN2B1, ARHGDIA, RP11-343C2.11, CARM1, GALNT2, CAPN3, SH2B2, CTDNEP1, UPF1, ANXA6, DES, CPTP, THOP1, HSF1, ADPRH, HMG20B, SH3BP5L, UBTF, NOP9
